Fukuyama congenital muscular dystrophy
Homo sapiens, Rat Genome Database disease ontology annotations

A congenital muscular dystrophy-dystroglycanopathy type A that is characterized by muscle weakness, failure to thrive, severe intellectual and developmental disability, impaired vision and cardiac abnormalities and has material basis in mutation in the FKTN gene that produces the fukutin protein.

Identifier: DOID:0050559
Synonyms: FCMD; Fukuyama CMD; Fukuyama muscular dystrophy; Fukuyama Syndrome; Fukuyama type cerebromuscular dystrophy; Fukuyama type congenital muscular dystrophy
Parent terms: is a congenital muscular dystrophy-dystroglycanopathy type A
Evidence codes: IAGP association of genotype and phenotype; IEP expression pattern; ISS sequence or structural similarity

Genes annotated directly (2):
- DAG1 (dystroglycan 1): IEP PMID:11445638
- FKTN (fukutin): IAGP from ClinVar; IAGP from OMIM; IAGP from ClinVar PMID:14627679; 8 more
